platelet aggregation
Homo sapiens, Gene Ontology annotations

The adhesion of one platelet to one or more other platelets via adhesion molecules.

Identifier: GO:0070527
Synonyms: blood platelet aggregation
Parent terms: is a homotypic cell-cell adhesion; part of platelet activation
Aspect: biological process
Evidence codes: HMP high-throughput mutant phenotype; IBA biological aspect of ancestor; IDA direct assay; IEA electronic annotation; IMP mutant phenotype; ISS sequence or structural similarity; TAS traceable author statement

Genes annotated directly (38):
- ACTB (actin beta): involved in, HMP PMID:23382103
- ACTG1 (actin gamma 1): involved in, HMP PMID:23382103
- BLOC1S4 (biogenesis of lysosomal organelles complex 1 subunit 4): involved in, IBA
- CLIC1 (CLIC family member 1): involved in, HMP PMID:23382103
- CSRP1 (cysteine and glycine rich protein 1): involved in, HMP PMID:23382103
- ENTPD1 (ectonucleoside triphosphate diphosphohydrolase 1): involved in, IMP PMID:8955160; IMP PMID:8996251
- FERMT3 (FERM domain containing kindlin 3): involved in, HMP PMID:23382103; ISS; IBA; IEA
- FGA (fibrinogen alpha chain): involved in, HMP PMID:23382103; IDA PMID:6281794; IBA; IEA
- FGB (fibrinogen beta chain): involved in, IDA PMID:6281794; IBA
- FGG (fibrinogen gamma chain): involved in, IDA PMID:6281794; IBA; IEA
- FIBP (FGF1 intracellular binding protein): involved in, HMP PMID:23382103
- FLNA (filamin A): involved in, HMP PMID:23382103
- GATA1 (GATA binding protein 1): involved in, IMP PMID:15701726; IEA
- GNAS (GNAS complex locus): involved in, IDA PMID:12719376; IMP PMID:12719376; IEA
- GP6 (glycoprotein VI platelet): involved in, IEA
- HBB (hemoglobin subunit beta): involved in, HMP PMID:23382103
- HSPB1 (heat shock protein family B (small) member 1): involved in, HMP PMID:23382103
- ILK (integrin linked kinase): involved in, HMP PMID:23382103
- ITGB3 (integrin subunit beta 3): involved in, IMP PMID:15466936; IBA
- METAP1 (methionyl aminopeptidase 1): involved in, HMP PMID:23382103
- MYL12A (myosin light chain 12A): involved in, HMP PMID:23382103
- MYL9 (myosin light chain 9): involved in, HMP PMID:23382103
- P2RY12 (purinergic receptor P2Y12): involved in, IMP PMID:12578987
- PDGFRA (platelet derived growth factor receptor alpha): involved in, IMP PMID:8188664
- PEAR1 (platelet endothelial aggregation receptor 1): involved in, IEA
- PIK3CB (phosphatidylinositol-4,5-bisphosphate 3-kinase catalytic subunit beta): involved in, TAS PMID:21035500
- PIK3CG (phosphatidylinositol-4,5-bisphosphate 3-kinase catalytic subunit gamma): involved in, TAS PMID:21035500
- PLEK (pleckstrin): involved in, HMP PMID:23382103; ISS; IEA
- PPIA (peptidylprolyl isomerase A): involved in, ISS
- RAP2B (RAP2B, member of RAS oncogene family): involved in, IDA PMID:18582561
- SLC6A4 (solute carrier family 6 member 4): involved in, ISS; IEA
- STXBP1 (syntaxin binding protein 1): involved in, IMP PMID:12773094
- STXBP3 (syntaxin binding protein 3): involved in, IMP PMID:12773094
- TLN1 (talin 1): involved in, HMP PMID:23382103
- TUBB1 (tubulin beta 1 class VI): involved in, IEA
- TYRO3 (TYRO3 protein tyrosine kinase): involved in, ISS; IBA; IEA
- UBASH3B (ubiquitin associated and SH3 domain containing B): involved in, IBA
- VCL (vinculin): involved in, HMP PMID:23382103

Shown not to apply (1):
- ACTN1 (actinin alpha 1): involved in, IMP PMID:23434115
